GO term: mitochondrial transport
Species: Dictyostelium discoideum
Database: Gene Ontology annotations
Description: Transport of substances into, out of or within a mitochondrion.
Identifier: GO:0006839
Parent terms: is a intracellular transport
Child terms with annotated genes: mitochondrial transmembrane transport (20); mitochondrial protein import pathway (16)
Aspect: biological process
Evidence codes: ISS sequence or structural similarity

Genes annotated directly (1):
- mcfT (mitochondrial 2-oxodicarboxylate carrier protein): acts upstream of or within, ISS

Further genes annotated to more specific terms (25):
DDB_G0268478, DDB_G0286541, aif, DDB_G0291892, DDB_G0270180, mcfY, timm16, grpE, timm10, mcfL, DDB_G0267508, sfxn, DDB_G0292818, dnajc19, DDB_G0283865, tom7, timm17, mcfS, timm9, mcfH, tom40, porA, mcfD, DDB_G0270196, romo1
